Disease: spinocerebellar ataxia 27A
Species: Homo sapiens
Database: Alliance of Genome Resources disease annotations
Description: An autosomal dominant cerebellar ataxia that is characterized by general cerebellar dysfunction manifest as gait disturbances, ataxia, tremor, dysarthria, and gaze-evoked nystagmus and has material basis in heterozygous mutation in the FGF14 gene on chromosome 13q33. Some patients have heterozygous deletions of chromosome 13q33 affecting the FGF14 and ITGBL1 genes, which may thus be considered a contiguous gene deletion syndrome.
Identifier: DOID:0050976
Synonyms: autosomal dominant cerebellar ataxia, FGF14-related; congenital nystagmus 4; congenital nystagmus 4, autosomal dominant; NYS4; SCA27A; spinocerebellar ataxia type 27
Parent terms: is a autosomal dominant cerebellar ataxia; is a congenital nystagmus
Evidence codes: IAGP association of genotype and phenotype; IEA electronic annotation

Associated genes (1):
- FGF14 (fibroblast growth factor 14): implicated, IAGP | implicated via orthology, IEA based on Fgf14 (Mmu)
